alpha-mannosidase activity
Candidozyma auris, Gene Ontology annotations

Catalysis of the hydrolysis of terminal, non-reducing alpha-D-mannose residues in alpha-D-mannosides.

Identifier: GO:0004559
Parent terms: is a mannosidase activity
Child terms with annotated genes: mannan endo-1,6-alpha-mannosidase activity (2); mannosyl-oligosaccharide mannosidase activity (3)
Aspect: molecular function
Evidence codes: IEA electronic annotation

Genes annotated directly (1):
- CJI97_001221: enables, IEA

Further genes annotated to more specific terms (5):
- CJI97_001996
- CJI97_003303
- B9J08_001383
- B9J08_002188
- B9J08_003852
